# PMC9552713-10930 2022 10081 MOESM2 ESM.xlsx-Up PPI-node1

Organism: Homo sapiens
Source: Enrichr library Rummagene signatures
Set type: gene sets mined from supplementary tables of open-access papers
Resource: https://rummagene.com/

Labelled up (325):
ACLY, ACTB, ACTN1, ACVR1, ADAM17, ADAR, ADRM1, ADSL, AHCY, AIMP2, ALG3, AOC1, AP2M1, ATF1, ATIC, ATP6V1C1, ATXN2, AXIN1, BARD1, BCAP31, BMI1, BMP1, BMS1, BPTF, BRCA2,
C1QBP, C5AR1, CAD, CALM3, CAMK2G, CBFB, CBX1, CBX3, CCNA2, CCNB1, CCNF, CCT4, CCT5, CCT6A, CD9, CDC123, CDC14A, CDC20, CDC25B, CDH11, CDK2, CDK4, CEBPB, CENPE, CFL1,
CHD4, CHERP, CKS1B, CLNS1A, CLTC, CNN2, COL18A1, COL1A1, COL1A2, COL3A1, COL4A1, COL4A2, COMMD3-BMI1, COPB1, CPNE2, CREBBP, CSE1L, CSNK2B, CSTF1, CSTF2, CTNNB1, CTPS1, CTSK, CUL2, DARS1,
DDX1, DDX10, DDX39A, DHX9, DNAJA1, DNM1, E2F3, EBNA1BP2, ECPAS, EEF1D, EEF2, EHMT2, EIF2B2, EIF2S1, EIF2S2, EIF3B, EIF3C, EIF3CL, EIF3E, EIF4A1, EIF4A3, EIF4G1, EMG1, ENO1, ERH,
ESD, EWSR1, EXT2, EZH2, FBL, FDPS, FEN1, FN1, FNTA, FSCN1, FUBP1, FUBP3, FXR1, GAPDH, GDI1, GET3, GINS1, GNAI2, GNB2, GPI, GSTO1, GSTP1, H2AC4, H2AC8, H2AX,
HIF1A, HMGA1, HMGB1, HMGB2, HNRNPA0, HNRNPA1, HNRNPA1L2, HNRNPA1L3, HNRNPA2B1, HNRNPAB, HNRNPC, HNRNPCL1, HNRNPCL2, HNRNPCL4, HNRNPK, HNRNPU, HOXB7, HRAS, HSD17B10, HSF1, HSP90AA1, HSP90AA4P, HSP90AB1, HSP90AB3P, HSPA1B,
HSPA4, HSPA5, HSPA9, HSPD1, HSPE1, HSPG2, HSPH1, IFNGR1, ILF2, ILF3, IPO5, IRAK1, ITGA5, ITGB1, JAG1, KARS1, KAT6A, KIF11, KIF2C, KPNA2, KPNB1, KRT18, LAGE3, LAMP2, LDHA,
LIG1, LRRC41, MAP2K1, MAPRE1, MCM3, MCM4, MCM6, MCM7, MKI67, MOB1A, MORF4L2, MRPL3, MRPL58, MRPS12, MSH2, MTA1, NAA10, NACA, NAP1L1, NASP, NCOA6, NCOR2, NME1, NOLC1, NONO,
NUCLEOLIN, NUP62, NUP88, PABPC1, PABPC3, PAICS, PARP1, PCBP1, PCNA, PDIA6, PFN1, PFN2, PGK1, PHB1, PKM, PLS3, PNO1, POLA2, PPFIA1, PPIB, PPP2R1A, PPP2R5D, PPP4C, PRDX1, PRKDC,
PRMT5, PSMA3, PSMA5, PSMB1, PSMB2, PSMB3, PSMB4, PSMB7, PSMC1, PSMC2, PSMC5, PSMC6, PSMD11, PSMD12, PSMD14, PSMD4, PTGES3, PTGS2, PTMA, PTPN2, PUF60, PUM1, PUM3, PWP1, RAD21,
RAD23A, RAE1, RANBP1, RBBP7, RBM42, RCN1, RELA, RFC4, RPA1, RPA2, RPA3, RPL11, RPL13, RPL17, RPL24, RPL7A, RPL8, RPLP1, RPN1, RPS11, RPS12, RPS19, RPS26, RPS26P11, RPS27,
RPS3, RPS5, RPS7, RPSA, RPSA2, RRP1B, RUNX1, SAP18, SF3B2, SMARCA4, SMC1A, SNRPA, SNRPB, SNRPB2, SNRPD3, SNRPE, SNRPF, SPTAN1, SRI, SRP72, SSB, SSRP1, STAT1, STIP1, STK3,
STMN1, SUMO1, SUMO2, TAF11, TAF12, TBCB, TEAD4, THY1, TKT, TOP1, TOP2A, TRIP13, TTK, TUBA1A, TUBB, TYMS, UBE2A, UBE2C, UCHL3, USP9X, VASP, YAP1, YBX1, YWHAB, YWHAE

Study: PMC9552713
